Disease: adenosine deaminase deficiency
Species: Mus musculus
Database: Alliance of Genome Resources disease annotations
Description: A severe combined immunodeficiency that is caused by a defective enzyme, adenosine deaminase (ADA), necessary for the breakdown of purines. Lack of ADA causes accumulation of dATP.
Identifier: DOID:5810
Synonyms: ADA; ADA deficiency; ADA-SCID; adenosine deaminase deficient severe combined immunodeficiency; adenosine deaminase-deficient severe combined immunodeficiency disease; agammaglobulinemia, Swiss type
Parent terms: is a agammaglobulinemia; is a severe combined immunodeficiency; is a purine-pyrimidine metabolic disorder
Evidence codes: IEA electronic annotation; TAS traceable author statement

Associated genes (1):
- Ada (adenosine deaminase): implicated, TAS PMID:9478961 | implicated via orthology, IEA based on ADA (Hsa)
